GO term: perinuclear endoplasmic reticulum
Species: Arabidopsis thaliana
Database: Gene Ontology annotations
Description: The portion of endoplasmic reticulum, the intracellular network of tubules and cisternae, that occurs near the nucleus. The lumen of the perinuclear endoplasmic reticulum is contiguous with the nuclear envelope lumen (also called perinuclear space), the region between the inner and outer nuclear membranes.
Identifier: GO:0097038
Synonyms: perinuclear ER
Parent terms: is a cellular anatomical structure; part of endoplasmic reticulum; part of perinuclear region of cytoplasm
Child terms with annotated genes: perinuclear endoplasmic reticulum membrane (1)
Aspect: cellular component
Evidence codes: IDA direct assay

Genes annotated directly (1):
- AT1G65484 (uncharacterized protein): located in, IDA PMID:31001913

Further genes annotated to more specific terms (1):
- AT3G06760 (Drought-responsive family protein)
